# negative regulation of cytokinesis

Organism: Saccharomyces cerevisiae S288C
Source: Gene Ontology annotations
Aspect: biological process
Evidence codes: IGI genetic interaction

Any process that stops, prevents, or reduces the frequency, rate or extent of the division of the cytoplasm of a cell, and its separation into two daughter cells.

Genes annotated directly (1):
- AIP1 (Aip1p): involved in, IGI with INN1 PMID:25371407

Further genes annotated to more specific terms (4):
TOS2, BFA1, CDC28, SKG6

Identifier: GO:0032466
Synonyms: down regulation of cytokinesis; down-regulation of cytokinesis; downregulation of cytokinesis
Parent terms: is a negative regulation of cell cycle process; is a regulation of cytokinesis; is a negative regulation of cell division
Regulates: negatively regulates cytokinesis
Child terms with annotated genes: negative regulation of mitotic cytokinesis (4); negative regulation of cytokinesis, actomyosin contractile ring assembly (1)
